# SP9 (Sp9 transcription factor)

Organism: Homo sapiens
Source: ChEA3 tissue library, skin
Content: genes co-expressed with the factor in samples of this tissue

Co-expressed genes (300):
GSC VIM HTRA1 RCAN2 HOXB8 RSU1P1 GREM2 RP5-877J2.1 RPSAP70 PAM GATA5 SHISAL1 CNIH3 RP11-534I8.1 TMEM158 NPTX1 UQCRFS1P2 FAM180A HOXC8 EN1 CTD-2545G14.7 NBL1 TIMP2 OSR1 LTBP2
NTSR1 ISLR RP11-366M4.6 RP11-407A16.1 LRP3 LRP10 COL6A2 CTSB MYO1D AC073621.2 SNX9 COLEC12 ANGPTL2 MMP1 SMCP VSTM4 RP11-25C15.1 PALM2AKAP2 HOXB5 MMP2 AC006499.1 F7 ACKR4 CTSK HOXB6
KCNK2 PSG4 RP1-128O3.6 TMEM119 CNGA3 STEAP3 NFIX CCND1 KCNK9 CLDN11 NRP1 AP004289.1 RP11-805F19.4 RTL5 HOXC6 CBX1P1 LRRN4CL GPR68 PRSS51 FOXL2 CCN5 S100A4 CH17-8C20.5 SKI SPON2
FTH1 STS SMPD1 IMPDH1P4 RP11-761N21.2 XXBAC-BPG116M5.17 RP11-815J4.7 MTSS2 RGMB RP1-276J11.2 MVP RP11-317B17.4 MGAT4B NT5E DKK3 RP11-270B14.1 SRPX LMNA COX6B1P3 ADH1B TMEM47 GRP LRRC32 ITGB5 ADGRA2
EPHB1 VASN HSD3B7 HOXB7 RAB3IL1 MC4R RP11-415I12.2 LOX RP11-82H13.2 RNH1 RCN1 CTD-2319I12.10 CPXM2 CD99L2 COL6A3 BRINP1 SLIT3 BMPER RP11-49E18.1 BAALC GBE1 MXRA5 RP11-216L13.17 DIRAS1 TNFSF12
NTN1 LRP1 TBX20 ZDHHC1 RP11-60C6.5 FAM20C PKN1 HNRNPA1P16 ERGIC1 COL6A1 SELENON PTPRA VAT1 PRDM12 PDGFRB ADAMTSL1 AK5 C3orf18 PLPP3 HMGA1P5 AC005307.3 TK2 DDR2 ZNF358 BTBD2
ANPEP FZD8 PLBD2 ST6GALNAC6 NEK9 ARHGAP22 ASCL5 ZCCHC14 ELFN1 PCDHGC3 MYO5BP1 PCDHGB7 CCNQP3 AMIGO1 BACE1 MAP4K4 FTH1P7 TBX1 ADD1 RP11-187C18.4 SWAP70 CYS1 CTD-2576F9.1 PIK3R2 FYN
DPT PLEKHO2 TATDN2P3 LAMP1 ARNT2 APBB1 LRRC15 JCAD DLST PDGFRA HMGA1P1 CDC14B CCDC106 RECK PIP5K1C CYBRD1 FNDC4 ABCA3 DEAF1 FBLN7 MAN1A1 PNMA1 CD81 GALNT15 CSF1
HOXB2 DPP4 CHCHD10 HOXC9 NLGN2 CCDC183 WIZ NRN1 CYB5R3 NKX6-1 RRAGA GRINA IQSEC1 CLIP2 SEPTIN11 EMILIN1 UBA1 MXRA7 ELK3 TNXB MXRA5Y CAPN2 EVA1B PCDHGA12 DRAM1
C22orf31 CTSZ RP11-464I4.1 DYRK1B PRRX1 FAM171A2 UNC119B LRFN3 TOR1B MMP14 APLP2 FIBIN ZNF703 SNHG28 TPRG1L CHST2 KANK2 ANXA11 YWHAQ LDHAP7 PACS1 ARHGAP35 RNF208 GNL1 ZER1
GNA11 SCARF2 MRGPRF CLPTM1 RP11-958N24.2 SEPHS1P6 KCNMA1 TMEM8B INSYN1 ABCA2 HOXB3 HOXB4 RASA3 UBE2SP1 CIMAP1D SPRY2 UNC93B3 PRKACA MEGF8 SLC25A23 AP000936.1 IRX1 RP11-361M10.4 SEPTIN9 ENTREP3
SDF4 ST8SIA2 ZFTA ZHX3 ZNF648 RRM2B SSC5D RP4-667H12.4 RIN3 SPHK2 PLPP7 ATP6V0E2 GNAS RP11-603B24.2 ZCCHC24 RAB11FIP3 SYT11 RAB44 HOXC5 PTP4A1P1 TGFB1 COX5BP7 GRID1 FOXD1 RAB11FIP5
